Organism: Homo sapiens
Source: miEAA, miRTarBase mature

microRNAs (34):
- hsa-miR-1245b-3p
- hsa-miR-1255b-5p
- hsa-miR-3679-5p
- hsa-miR-4699-5p
- hsa-miR-1255a
- hsa-miR-7705
- hsa-miR-5011-5p
- hsa-miR-223-5p
- hsa-miR-4777-5p
- hsa-miR-190a-3p
- hsa-miR-6083
- hsa-miR-567
- hsa-miR-190b-5p
- hsa-miR-190a-5p
- hsa-miR-518d-5p
- hsa-miR-523-5p
- hsa-miR-5683
- hsa-miR-522-5p
- hsa-miR-2392
- hsa-miR-519c-5p
- hsa-miR-511-3p
- hsa-miR-519b-5p
- hsa-miR-518e-5p
- hsa-miR-1277-5p
- hsa-miR-335-5p
- hsa-miR-3924
- hsa-miR-297
- hsa-miR-526a-5p
- hsa-miR-3605-5p
- hsa-miR-1185-5p
- hsa-miR-520c-5p
- hsa-miR-518f-5p
- hsa-miR-519a-5p
- hsa-miR-6867-5p

microRNA set: CYGB
